Organism: Homo sapiens
Source: ChEA3 tissue library, endocrine glands
Content: genes co-expressed with the factor in samples of this tissue

Co-expressed genes (300):
EGR2 SRF FOXJ1 NR4A1 AGR3 EGR3 CCN2 CIMAP1C BMP2 JUND ATF3 IGHV3OR16-12 GBP1 IGHV1-68 EGR1 TEKT1 KLF6 C6orf118 AC136616.3 RP11-96J19.1 TRIB1 IER2 BTG2 CCN1 ENTREP1
TPPP ZBED2 CFAP126 FOS ST6GALNAC2 BCAM ARC CSRNP1 FOXA2 ZFP36 EMP1 UBC CPXM1 KCNA1 IGHV3-22 CAPSL ARL14 COL23A1 ERRFI1 PLAAT2 RRAD MYADM GPRC5A CCL21 SMR3A
HSPA1A JUNB BMP7 PLEKHO2 MATN2 IL22RA1 CWH43 KLF5 SOCS3 TMPRSS13 AIF1L ZFP36L2 PBX4 IFT140 VEGFC LRIG1 RP13-766D20.1 PRDM16 CLDN3 SF1 LY75 MMP15 CDH16 DPT EPB41L4B
DOC2GP IGHV1-67 CSGALNACT1 JUN IGLV5-37 GPR183 CFAP276 SOX9 RORC GOLGA8N LTBP4 ID4 TG MCL1 DUSP14 PLA2G4F KIF12 SLC25A42 SEMA3D TPD52 DRC1 CNNM4 PRAG1 FGFR2 TTYH2
GOLGA8J ANXA9 SDC2 FOLR1 IYD MAPKBP1 GLB1L2 CPE ANGPTL1 FBF1 FHIP1B GRK1 OLFML2A SLC20A2 ARVCF EBF4 FMOD WSCD2 NR4A3 DPPA5P4 LIMK2 TAPBPL KIT HIRA ABI3BP
HSD17B3 SEMA4A ENPP1 SOD3 GRAMD2B SLC25A25 CRY2 EMID1 PAX8 FAAH USP54 CRABP1 VSIG2 LBH ZSCAN18 BTBD17 DUSP1 CD81 TENT5B PRDM2 ADGRA3 ALDH1A1 RNASET2 PLEKHH1 IQCN
SMOC2 CERS4 CH17-212P11.6 CDR2 TEKT2 OCA2 PRDM11 RP11-529A4.4 SCNN1B LGI3 MINDY1 C16orf89 KCTD10 TSPOAP1 MYO15B RP11-486B10.4 SELE MFAP4 SKI ASAH1 PEBP4 MYLIP TRBV18 AC009237.17 AC009238.7
CAMK1D AKT2 USP20 MUC15 ZNF571 PKNOX2 APMAP TOM1L2 RECQL5 KLF2 ESAM CRIP1 TMEM171 DNALI1 KSR1 CCL8 SLC4A5 IGLV3-16 PPP1R10 GGTLC1 NYNRIN TPPP3 PPP1R14C IGHV3-63 GALNT18
SYTL3 SLCO2A1 IGKV1D-35 SCN4B CD24 SORD KLHL3 ACOX2 MBD6 IGKV2-40 MLLT1 CCDC187 TOB2 PAN2 ACSF2 ARHGAP6 UBALD1 CPQ EPCAM CELSR2 BNIP3P18 POU2AF3 PFKFB2 GSTM2 CMAHP
ECRG4 RTN3 CYTH1 ALKAL1 MTARC1 MEPCE MMP28 MYO5BP2 SERTAD1 SLC26A4 PRKCQ PKNOX1 CAVIN2 LGR6 WDR72 CDON RIOX2 SLC1A1 PDIA3 NR4A2 NT5C2 LRRC75B ARHGEF17 PTPN21 RPL39P40
ATP4B SGMS2 VEGFA LAG3 LTBP3 PGF CRYAB RCBTB2 TP53I11 CTNND1 KCNQ5 SEPHS1P6 OR6R1P TMEM198B PBX2 IPCEF1 JADE1 TSC2 SLC4A4 NUAK2 MAN1A2P1 F11R PATZ1 IGHV7-56 BNIP3P17
GLT8D2 CLIC3 GRID1 JMJD7-PLA2G4B AC255361.1 KLHL14 RASSF4 DCAF8 IRF6 FHDC1 CNN2 KDM1B TES DSTN WFDC2 RING1 GPRASP1 TSPEAR HTR1E GPR132 CDRT15P14 CACNA1I TBC1D10C PRUNE1 SEPTIN4

Transcription factor: FOSB (FosB proto-oncogene, AP-1 transcription factor subunit)
